Gene set: TG(18:0/22:5(4Z,7Z,10Z,13Z,16Z)/22:5(7Z,10Z,13Z,16Z,19Z))
Species: Homo sapiens
Database: Harmonizome dataset HMDB Metabolites of Enzymes
Link: http://www.hmdb.ca/metabolites/HMDB45286
Set type: metabolite
Association: protein-metabolite associations by manual literature curation
Measurement: association by literature curation

Genes (34):
APOA4, MTTP, CPT2, CPT1B, MOGAT3, PNLIP, LPL, MGLL, PNLIPRP1, DGAT2, APOE, PNPLA3, PNPLA4, CD36, APOB, LIPF, PNLIPRP2, MOGAT2, PLB1, APOC3, CES1, APOA5, SLC27A1, LIPA, LIPE,
DGAT1, LIPG, CPT1A, CETP, P4HB, LIPC, APOA1, CEL, MOGAT1
